Organism: Mus musculus
Source: Alliance of Genome Resources curated wild-type expression
Aspect: anatomical structure

Genes expressed here (6):
- Dmrt2 (doublesex and mab-3 related transcription factor 2): (TS26, RNA in situ) PMID:41165867
- Efna5 (ephrin A5): (TS26, immunohistochemistry) PMID:20738842
- Elmo1 (engulfment and cell motility 1): (TS28, RNA in situ) PMID:31521773
- Elmo2 (engulfment and cell motility 2): (TS28, RNA in situ) PMID:31521773
- Satb2 (special AT-rich sequence binding protein 2): (TS26, immunohistochemistry) PMID:41165867
- Tbr1 (T-box brain transcription factor 1): (TS26, immunohistochemistry) PMID:41165867

Further genes annotated to more specific terms (73):
- Adam11 (a disintegrin and metallopeptidase domain 11)
- Adcy8 (adenylate cyclase 8)
- Aff2 (AF4/FMR2 family, member 2)
- Als2 (alsin Rho guanine nucleotide exchange factor)
- Bcl11b (B cell leukemia/lymphoma 11B)
- Bhlhe22 (basic helix-loop-helix family, member e22)
- Bsg (basigin)
- Camk2n1 (calcium/calmodulin-dependent protein kinase II inhibitor 1)
- Capn5 (calpain 5)
- Cox6a2 (cytochrome c oxidase subunit 6A2)
- Cpa6 (carboxypeptidase A6)
- Cul5 (cullin 5)
- Cux1 (cut-like homeobox 1)
- Cux2 (cut-like homeobox 2)
- Cygb (cytoglobin)
- Dpysl2 (dihydropyrimidinase-like 2)
- Dscam (DS cell adhesion molecule)
- Elmo3 (engulfment and cell motility 3)
- Emx1 (empty spiracles homeobox 1)
- Epha4 (Eph receptor A4)
- Epha5 (Eph receptor A5)
- Epop (elongin BC and polycomb repressive complex 2 associated protein)
- Eva1c (eva-1 homolog C)
- Foxo6 (forkhead box O6)
- Fstl1 (follistatin-like 1)
- Gfra4 (glial cell line derived neurotrophic factor family receptor alpha 4)
- Gpr12 (G-protein coupled receptor 12)
- Grn (granulin)
- Hrk (harakiri, BCL2 interacting protein (contains only BH3 domain))
- Htr1a (5-hydroxytryptamine (serotonin) receptor 1A)
- Inka2 (inka box actin regulator 2)
- Lgr4 (leucine-rich repeat-containing G protein-coupled receptor 4)
- Lgr6 (leucine-rich repeat-containing G protein-coupled receptor 6)
- Lingo1 (leucine rich repeat and Ig domain containing 1)
- Lrrk2 (leucine-rich repeat kinase 2)
- Lsamp (limbic system-associated membrane protein)
- Mecp2 (methyl CpG binding protein 2)
- Med1 (mediator complex subunit 1)
- Mirlet7d (microRNA let7d)
- Mllt3 (myeloid/lymphoid or mixed-lineage leukemia; translocated to, 3)
- Nefm (neurofilament, medium polypeptide)
- Nfil3 (nuclear factor, interleukin 3, regulated)
- Npy1r (neuropeptide Y receptor Y1)
- Nrgn (neurogranin)
- Nrp2 (neuropilin 2)
- Podxl (podocalyxin-like)
- Prss12 (serine protease 12 neurotrypsin (motopsin))
- Ptprk (protein tyrosine phosphatase receptor type K)
- Ptprm (protein tyrosine phosphatase receptor type M)
- Ptpru (protein tyrosine phosphatase receptor type U)
- Pvalb (parvalbumin)
- Rai1 (retinoic acid induced 1)
- Rbfox3 (RNA binding protein, fox-1 homolog (C. elegans) 3)
- Ric8a (RIC8 guanine nucleotide exchange factor A)
- Rspo1 (R-spondin 1)
- Rspo2 (R-spondin 2)
- Rspo3 (R-spondin 3)
- Sebox (SEBOX homeobox)
- Sema4f (sema domain, immunoglobulin domain (Ig), TM domain, and short cytoplasmic domain)
- Sez6 (seizure related gene 6)
- Sfrp1 (secreted frizzled-related protein 1)
- Shh (sonic hedgehog signaling molecule)
- Slc29a4 (solute carrier family 29 (nucleoside transporters), member 4)
- Slc30a3 (solute carrier family 30 (zinc transporter), member 3)
- Slc6a4 (solute carrier family 6 (neurotransmitter transporter, serotonin), member 4)
- Sst (somatostatin)
- Timeless (timeless circadian clock 1)
- Tmeff1 (transmembrane protein with EGF-like and two follistatin-like domains 1)
- Tnk2 (tyrosine kinase, non-receptor, 2)
- Tub (TUB bipartite transcription factor)
- Usp8 (ubiquitin specific peptidase 8)
- Wfs1 (wolframin ER transmembrane glycoprotein)
- Zfpm2 (zinc finger protein, multitype 2)

Structure: anterior medial cortex
Identifier: EMAPA:35130
Parent terms: is a neocortex region
Child terms with annotated genes: cingulate cortex (78)
